Organism: Homo sapiens
Source: Enrichr library Orphanet Augmented 2021
Set type: genes associated with a disease
Resource: http://www.orphadata.org/

Genes (101):
- ACAP2 (ArfGAP with coiled-coil, ankyrin repeat and PH domains 2)
- P2RX1 (purinergic receptor P2X 1)
- FBXL5 (F-box and leucine rich repeat protein 5)
- TREML4 (triggering receptor expressed on myeloid cells like 4)
- ADGRE2 (adhesion G protein-coupled receptor E2)
- HCK (HCK proto-oncogene, Src family tyrosine kinase)
- FCER1G (Fc epsilon receptor Ig)
- NCF1C (neutrophil cytosolic factor 1C (pseudogene))
- LILRA2 (leukocyte immunoglobulin like receptor A2)
- FGR (FGR proto-oncogene, Src family tyrosine kinase)
- CD300LB (CD300 molecule like family member b)
- FKBP15 (FKBP prolyl isomerase family member 15)
- CR1 (complement C3b/C4b receptor 1 (Knops blood group))
- TUT7 (terminal uridylyl transferase 7)
- NLRC4 (NLR family CARD domain containing 4)
- SIGLEC14 (sialic acid binding Ig like lectin 14)
- SIRPB2 (signal regulatory protein beta 2)
- GAPT (GRB2 binding adaptor protein, transmembrane)
- ADGRE3 (adhesion G protein-coupled receptor E3)
- RNF13 (ring finger protein 13)
- SIRPD (signal regulatory protein delta)
- IL17RA (interleukin 17 receptor A)
- IFNGR1 (interferon gamma receptor 1)
- CLEC1B (C-type lectin domain family 1 member B)
- LILRA1 (leukocyte immunoglobulin like receptor A1)
- THEMIS2 (thymocyte selection associated family member 2)
- FPR2 (formyl peptide receptor 2)
- MS4A14 (membrane spanning 4-domains A14)
- SIGLEC5 (sialic acid binding Ig like lectin 5)
- CLEC4D (C-type lectin domain family 4 member D)
- S100A12 (S100 calcium binding protein A12)
- HBP1 (HMG-box transcription factor 1)
- CLEC4A (C-type lectin domain family 4 member A)
- LYZ (lysozyme)
- LILRB2 (leukocyte immunoglobulin like receptor B2)
- CD300C (CD300c molecule)
- MANBA (mannosidase beta)
- LILRA6 (leukocyte immunoglobulin like receptor A6)
- NCF2 (neutrophil cytosolic factor 2)
- TSPAN32 (tetraspanin 32)
- FCGR1BP (Fc gamma receptor Ib, pseudogene)
- BACH1 (BTB domain and CNC homolog 1)
- RP2 (RP2 activator of ARL3 GTPase)
- PILRA (paired immunoglobin like type 2 receptor alpha)
- LRRC25 (leucine rich repeat containing 25)
- LILRA3 (leukocyte immunoglobulin like receptor A3)
- GCA (grancalcin)
- NME8 (NME/NM23 family member 8)
- CSF3R (colony stimulating factor 3 receptor)
- CLEC12A (C-type lectin domain family 12 member A)
- SLC7A7 (solute carrier family 7 member 7)
- CLEC5A (C-type lectin domain containing 5A)
- SIGLEC7 (sialic acid binding Ig like lectin 7)
- MFSD1 (major facilitator superfamily domain containing 1)
- DRAM2 (DNA damage regulated autophagy modulator 2)
- OSCAR (osteoclast associated Ig-like receptor)
- CEACAM4 (CEA cell adhesion molecule 4)
- SIGLEC9 (sialic acid binding Ig like lectin 9)
- TASL (TLR adaptor interacting with endolysosomal SLC15A4)
- RBMS1P1 (RNA binding motif single stranded interacting protein 1 pseudogene 1)
- NFAM1 (NFAT activating protein with ITAM motif 1)
- PSEN1 (presenilin 1)
- TENT2 (terminal nucleotidyltransferase 2)
- TLR2 (toll like receptor 2)
- MNDA (myeloid cell nuclear differentiation antigen)
- RNASET2 (ribonuclease T2)
- TANK (TRAF family member associated NFKB activator)
- HACD4 (3-hydroxyacyl-CoA dehydratase 4)
- SIRPB1 (signal regulatory protein beta 1)
- MYO1F (myosin IF)
- ATP8B4 (ATPase phospholipid transporting 8B4 (putative))
- C1orf162 (chromosome 1 open reading frame 162)
- IGSF6 (immunoglobulin superfamily member 6)
- TFEC (transcription factor EC)
- CD300LF (CD300 molecule like family member f)
- TREM1 (triggering receptor expressed on myeloid cells 1)
- GPCPD1 (glycerophosphocholine phosphodiesterase 1)
- SNAP23 (synaptosome associated protein 23)
- BST1 (bone marrow stromal cell antigen 1)
- TLR1 (toll like receptor 1)
- NCF1B (neutrophil cytosolic factor 1B (pseudogene))
- FCN1 (ficolin 1)
- TLR8 (toll like receptor 8)
- AGO4 (argonaute RISC component 4)
- HK3 (hexokinase 3)
- RGS18 (regulator of G protein signaling 18)
- CLEC4E (C-type lectin domain family 4 member E)
- OR52K3P (olfactory receptor family 52 subfamily K member 3 pseudogene)
- AC018755
- RNASE6 (ribonuclease A family member 6)
- CLEC7A (C-type lectin domain containing 7A)
- FCGR1A (Fc gamma receptor Ia)
- TBXAS1 (thromboxane A synthase 1)
- CTBS (chitobiase)
- GPR141 (G protein-coupled receptor 141)
- C19orf38 (chromosome 19 open reading frame 38)
- VNN2 (vanin 2)
- RNASE2 (ribonuclease A family member 2)
- NCF1 (neutrophil cytosolic factor 1)
- ASAH1 (N-acylsphingosine amidohydrolase 1)
- LY86 (lymphocyte antigen 86)

Gene set: Beta-mannosidosis ORPHA:118
